positive regulation of tumor necrosis factor production
Homo sapiens, Gene Ontology annotations

Any process that activates or increases the frequency, rate or extent of tumor necrosis factor production.

Identifier: GO:0032760
Synonyms: positive regulation of TNF production; positive regulation of TNF-alpha production; positive regulation of tumor necrosis factor-alpha production; up regulation of tumor necrosis factor production; up-regulation of tumor necrosis factor production; upregulation of tumor necrosis factor production
Parent terms: is a regulation of tumor necrosis factor production; is a positive regulation of tumor necrosis factor superfamily cytokine production
Regulates: positively regulates tumor necrosis factor production
Aspect: biological process
Evidence codes: IBA biological aspect of ancestor; IDA direct assay; IEA electronic annotation; IGI genetic interaction; IMP mutant phenotype; ISS sequence or structural similarity; NAS non-traceable author statement

Genes annotated directly (90):
- ADAM10 (ADAM metallopeptidase domain 10): involved in, IDA (has input TNF; part of positive regulation of tumor necrosis factor-mediated signaling pathway) PMID:18355445
- ADAM17 (ADAM metallopeptidase domain 17): involved in, IDA (has input TNF) PMID:12777399; IDA (has input TNF; part of positive regulation of tumor necrosis factor-mediated signaling pathway) PMID:18355445
- AGER (advanced glycosylation end-product specific receptor): involved in, IEA; ISS (occurs in cerebral cortex) PMID:22406537
- APP (amyloid beta precursor protein): involved in, IGI with UniProtKB:Q62151 (occurs in brain) PMID:12808450; IGI with PSEN1, UniProtKB:Q9QUN7 (occurs in bone marrow macrophage; occurs in hippocampal formation) PMID:22198949; IGI with UniProtKB:Q62151 (occurs in cerebral cortex) PMID:22406537; IGI with PSEN1 (occurs in microglial cell) PMID:29061364
- ARFGEF2 (ARF guanine nucleotide exchange factor 2): involved in, IMP PMID:17276987
- ARHGEF2 (Rho/Rac guanine nucleotide exchange factor 2): involved in, IDA PMID:21887730
- AZU1 (azurocidin 1): involved in, IDA PMID:12465046
- C1QTNF4 (C1q and TNF related 4): involved in, IDA PMID:21658842
- CCL19 (C-C motif chemokine ligand 19): involved in, ISS
- CCL3 (C-C motif chemokine ligand 3): involved in, ISS
- CD14 (CD14 molecule): acts upstream of or within, IDA PMID:12594207 | involved in, IMP PMID:8612135; IEA
- CD2 (CD2 molecule): involved in, IDA PMID:19109405
- CLEC7A (C-type lectin domain containing 7A): involved in, IDA (occurs in dendritic cell) PMID:19358895; ISS (occurs in dendritic cell; part of cell activation; part of response to yeast); IEA
- CLU (clusterin): involved in, IDA (part of microglial cell activation) PMID:15857407
- CYBA (cytochrome b-245 alpha chain): involved in, IDA PMID:22423966
- DDT (D-dopachrome tautomerase): involved in, IDA (part of cellular response to lipopolysaccharide; occurs in macrophage) PMID:21817065
- DHX9 (DExH-box helicase 9): involved in, IMP PMID:20696886; IMP PMID:21957149
- EPHB2 (EPH receptor B2): involved in, IMP (occurs in B cell) PMID:24803541
- FADD (Fas associated via death domain): involved in, IDA PMID:16127453
- FCGR3A (Fc gamma receptor IIIa): involved in, IDA PMID:10728755
- FRMD8 (FERM domain containing 8): involved in, IDA PMID:29897333; IMP PMID:29897336
- FZD5 (frizzled class receptor 5): involved in, ISS (occurs in cerebral cortex neuron; has input TNF); IEA
- HAVCR2 (hepatitis A virus cellular receptor 2): involved in, IMP PMID:18006747; IEA
- HLA-E (major histocompatibility complex, class I, E): involved in, IDA PMID:25631937
- HMGB1 (high mobility group box 1): involved in, IDA PMID:12765338; IEA
- IFIH1 (interferon induced with helicase C domain 1): involved in, IMP PMID:21957149
- IFNG (interferon gamma): involved in, ISS (occurs in bone marrow macrophage; occurs in microglial cell); ISS (occurs in microglial cell); ISS (occurs in glial cell); ISS (occurs in microglial cell; part of microglial cell activation; occurs in cerebral cortex) PMID:7715705
- IFNGR1 (interferon gamma receptor 1): involved in, ISS (occurs in glial cell); IEA
- IL12B (interleukin 12B): involved in, IMP PMID:16751425
- IL17A (interleukin 17A): acts upstream of or within, IDA (causally upstream of positive regulation of inflammatory response; occurs in nasopharyngeal epithelial cell; has input TNF) PMID:29734196
- IL1A (interleukin 1 alpha): acts upstream of, ISS (occurs in colon) PMID:31172560
- IL23A (interleukin 23 subunit alpha): involved in, IMP PMID:16751425
- IL33 (interleukin 33): acts upstream of, ISS (occurs in bone marrow macrophage) | acts upstream of or within, ISS (causally upstream of positive regulation of tumor necrosis factor production; occurs in bone marrow macrophage)
- IL6 (interleukin 6): involved in, IDA (occurs in peripheral blood mononuclear cell; part of positive regulation of cytokine production involved in inflammatory response) PMID:31886314
- JAK2 (Janus kinase 2): acts upstream of, ISS | involved in, ISS (occurs in microglial cell)
- LBP (lipopolysaccharide binding protein): acts upstream of or within, IDA PMID:12594207 | involved in, IMP PMID:24120359; IDA PMID:8409400; IEA; ISS PMID:2402637
- LGALS9 (galectin 9): involved in, IDA (occurs in peripheral blood mononuclear cell; occurs in mononuclear leukocyte; part of liver) PMID:20209097
- LILRA2 (leukocyte immunoglobulin like receptor A2): involved in, IDA (occurs in monocyte) PMID:12393390
- LILRA5 (leukocyte immunoglobulin like receptor A5): involved in, IDA (occurs in monocyte) PMID:12393390; IDA (occurs in peripheral blood mononuclear cell) PMID:19009525
- LPL (lipoprotein lipase): involved in, ISS (occurs in macrophage); IEA
- MAVS (mitochondrial antiviral signaling protein): involved in, IDA PMID:16127453; IMP PMID:21957149
- MIF (macrophage migration inhibitory factor): involved in, IDA (part of cellular response to lipopolysaccharide; occurs in macrophage) PMID:21817065
- MIR144 (microRNA 144): involved in, IDA (occurs in macrophage derived foam cell) PMID:24733347
- MIR206 (microRNA 206): involved in, IDA (occurs in microglial cell; part of positive regulation of neuroinflammatory response) PMID:27277332
- MIR27B (microRNA 27b): acts upstream of, IMP (occurs in macrophage) PMID:20164187
- MIR657 (microRNA 657): acts upstream of, IGI with IL37 (causally upstream of positive regulation of tumor necrosis factor production; occurs in monocyte) PMID:30362558; IGI with IL37 (occurs in monocyte) PMID:30362558
- MMP8 (matrix metallopeptidase 8): involved in, IMP (occurs in microglial cell; part of positive regulation of neuroinflammatory response) PMID:25049354; IEA
- NOD2 (nucleotide binding oligomerization domain containing 2): acts upstream of or within, IDA PMID:17187069 | involved in, IMP PMID:21040358
- NRDC (nardilysin convertase): acts upstream of, IDA (has input TNF; part of positive regulation of tumor necrosis factor-mediated signaling pathway) PMID:18355445
- OAS1 (2'-5'-oligoadenylate synthetase 1): involved in, IMP (part of macrophage; part of defense response to bacterium) PMID:30822544
- OAS2 (2'-5'-oligoadenylate synthetase 2): involved in, IMP (part of macrophage; part of defense response to bacterium) PMID:30822544
- OAS3 (2'-5'-oligoadenylate synthetase 3): involved in, IMP (part of macrophage; part of defense response to bacterium) PMID:30822544
- ORM1 (orosomucoid 1): involved in, IDA PMID:8774350; IEA
- ORM2 (orosomucoid 2): involved in, IDA PMID:8774350; IEA
- PF4 (platelet factor 4): involved in, IDA PMID:10666185
- PLCG2 (phospholipase C gamma 2): involved in, ISS (occurs in macrophage; part of macrophage activation involved in immune response); ISS (occurs in dendritic cell; part of cell activation; part of cellular response to lectin); IEA
- PSEN1 (presenilin 1): involved in, IGI with APP (occurs in microglial cell) PMID:29061364
- PSMA1 (proteasome 20S subunit alpha 1): involved in, NAS PMID:30104634
- PSMA2 (proteasome 20S subunit alpha 2): involved in, NAS PMID:30104634
- PSMA3 (proteasome 20S subunit alpha 3): involved in, NAS PMID:30104634
- PSMA4 (proteasome 20S subunit alpha 4): involved in, NAS PMID:30104634
- PSMA5 (proteasome 20S subunit alpha 5): involved in, NAS PMID:30104634
- PSMA6 (proteasome 20S subunit alpha 6): involved in, NAS PMID:30104634
- PSMA7 (proteasome 20S subunit alpha 7): involved in, NAS PMID:30104634
- PSMB1 (proteasome 20S subunit beta 1): involved in, NAS PMID:30104634
- PSMB10 (proteasome 20S subunit beta 10): involved in, NAS PMID:30104634
- PSMB2 (proteasome 20S subunit beta 2): involved in, NAS PMID:30104634
- PSMB3 (proteasome 20S subunit beta 3): involved in, NAS PMID:30104634
- PSMB4 (proteasome 20S subunit beta 4): involved in, NAS PMID:30104634
- PSMB8 (proteasome 20S subunit beta 8): involved in, NAS PMID:30104634
- PSMB9 (proteasome 20S subunit beta 9): involved in, NAS PMID:30104634
- PTPN11 (protein tyrosine phosphatase non-receptor type 11): involved in, ISS (occurs in macrophage; part of cellular response to lipopolysaccharide); IEA
- PTPRC (protein tyrosine phosphatase receptor type C): involved in, ISS (occurs in bone marrow macrophage); IEA
- PTPRJ (protein tyrosine phosphatase receptor type J): involved in, ISS (occurs in bone marrow macrophage)
- PYCARD (PYD and CARD domain containing): involved in, IMP PMID:16982856; IMP PMID:21487011
- RIGI (RNA sensor RIG-I): involved in, IMP PMID:21957149
- RIPK1 (receptor interacting serine/threonine kinase 1): involved in, IDA PMID:16127453
- SPN (sialophorin): acts upstream of or within, IDA PMID:10899905
- STAT3 (signal transducer and activator of transcription 3): involved in, IGI with RNAcentral:URS00004E0808_9606, IL6 (occurs in peripheral blood mononuclear cell; part of positive regulation of cytokine production involved in inflammatory response) PMID:31886314
- SYK (spleen associated tyrosine kinase): involved in, IMP (occurs in dendritic cell) PMID:19358895
- TGFB1 (transforming growth factor beta 1): involved in, IMP (part of cellular response to low-density lipoprotein particle stimulus; occurs in endothelial cell of umbilical vein; part of positive regulation of inflammatory response; has input TNF) PMID:32141990
- THBS1 (thrombospondin 1): involved in, IDA PMID:18726995
- TIRAP (TIR domain containing adaptor protein): involved in, IMP PMID:16301656; IMP PMID:19509286; IBA
- TLR1 (toll like receptor 1): involved in, IEA; ISS PMID:12077222
- TLR2 (toll like receptor 2): involved in, ISS; ISS (occurs in bone marrow cell; occurs in hippocampal formation)
- TLR4 (toll like receptor 4): involved in, IDA PMID:17951129; IMP (occurs in monocyte) PMID:30321456; ISS; IEA
- TNFRSF8 (TNF receptor superfamily member 8): involved in, IDA PMID:16108830
- TWIST1 (twist family bHLH transcription factor 1): involved in, IMP PMID:20007935
- TYROBP (transmembrane immune signaling adaptor TYROBP): involved in, ISS (part of response to axon injury; occurs in microglial cell; part of microglial cell activation involved in immune response); IEA
- WNT5A (Wnt family member 5A): involved in, ISS (occurs in cerebral cortex neuron; has input TNF); IEA

Genes annotated directly: involved in, IEA (12):
- ABCC8 (ATP binding cassette subfamily C member 8)
- AKAP12 (A-kinase anchoring protein 12)
- ARID5A (AT-rich interaction domain 5A)
- BTK (Bruton tyrosine kinase)
- CAMP (cathelicidin antimicrobial peptide)
- CYBB (cytochrome b-245 beta chain)
- HMGB1P1 (high mobility group box 1 pseudogene 1)
- LEP (leptin)
- LRRK2 (leucine rich repeat kinase 2)
- NOD1 (nucleotide binding oligomerization domain containing 1)
- RIPK2 (receptor interacting serine/threonine kinase 2)
- SELENOK (selenoprotein K)

Genes annotated directly: involved in, ISS; IEA (8):
CCR2 HSPB1 ISL1 LY96 SETD4 SPHK2 TLR3 TLR9

Genes annotated directly: involved in, IBA (5):
FCGR2B, FCGR2A, FCGR1BP, FCGR2C, FCGR1A

Complexes and other annotated entities (3):
- Amyloid-beta protein 40/42 complex: involved in, IGI with UniProtKB:P01580 (occurs in microglial cell; part of microglial cell activation; occurs in cerebral cortex) PMID:7715705
- Amyloid-beta protein 42 oligomeric complex: involved in, IGI with UniProtKB:P22725, UniProtKB:Q9EQD0 (occurs in cerebral cortex neuron; has input TNF) PMID:21857966; IGI with UniProtKB:Q9QUN7 (occurs in mononuclear phagocyte; has input TNF) PMID:22198949; IDA (occurs in microglial cell; part of microglial cell activation) PMID:28912710
- 20S immunoproteasome complex: involved in, NAS PMID:30104634
